Organism: Rattus norvegicus
Source: Rat Genome Database disease ontology annotations
Evidence codes: ISO sequence orthology

Genes annotated directly (4):
- Rad51 (RAD51 recombinase): ISO from ClinVar PMID:25741868
- Hdac4 (histone deacetylase 4): ISO from CTD PMID:24715439
- Gnas (GNAS complex locus): ISO from ClinVar PMID:25741868
- Hoxd13 (homeo box D13): ISO from ClinVar PMID:12649808; ISO PMID:22233338

Further genes annotated to more specific terms (2):
- Pth1r (parathyroid hormone 1 receptor)
- Pthlh (parathyroid hormone-like hormone)

Disease: Brachydactyly, Type E
Identifier: DOID:9006432
Synonyms: BDE
Parent terms: is a brachydactyly
Child terms with annotated genes: brachydactyly type E1 (2); brachydactyly type E2 (1)
